Organism: Homo sapiens
Source: GTRD 20.06 (part 4 of 7)
Method: at least one ChIP-seq meta-cluster of the factor in the promoter, -1000 to +100 bp from the transcription start site

Bound genes, continued:
ENSG00000279121, ENSG00000279122, ENSG00000279128, ENSG00000279136, ENSG00000279140, ENSG00000279152, ENSG00000279154, ENSG00000279161, ENSG00000279172, ENSG00000279174, ENSG00000279187, ENSG00000279204, ENSG00000279212, ENSG00000279223, ENSG00000279227, ENSG00000279248, ENSG00000279250, ENSG00000279253, ENSG00000279255, ENSG00000279257, ENSG00000279259, ENSG00000279266, ENSG00000279283, ENSG00000279286, ENSG00000279306,
ENSG00000279320, ENSG00000279322, ENSG00000279329, ENSG00000279334, ENSG00000279340, ENSG00000279362, ENSG00000279363, ENSG00000279368, ENSG00000279369, ENSG00000279376, ENSG00000279378, ENSG00000279393, ENSG00000279407, ENSG00000279409, ENSG00000279412, ENSG00000279422, ENSG00000279444, ENSG00000279446, ENSG00000279455, ENSG00000279469, ENSG00000279478, ENSG00000279480, ENSG00000279491, ENSG00000279527, ENSG00000279539,
ENSG00000279569, ENSG00000279572, ENSG00000279581, ENSG00000279584, ENSG00000279601, ENSG00000279605, ENSG00000279609, ENSG00000279610, ENSG00000279613, ENSG00000279617, ENSG00000279619, ENSG00000279625, ENSG00000279629, ENSG00000279637, ENSG00000279650, ENSG00000279663, ENSG00000279673, ENSG00000279677, ENSG00000279678, ENSG00000279686, ENSG00000279691, ENSG00000279692, ENSG00000279698, ENSG00000279703, ENSG00000279711,
ENSG00000279725, ENSG00000279739, ENSG00000279742, ENSG00000279752, ENSG00000279764, ENSG00000279767, ENSG00000279779, ENSG00000279781, ENSG00000279790, ENSG00000279791, ENSG00000279799, ENSG00000279803, ENSG00000279806, ENSG00000279839, ENSG00000279842, ENSG00000279852, ENSG00000279859, ENSG00000279861, ENSG00000279865, ENSG00000279878, ENSG00000279879, ENSG00000279884, ENSG00000279886, ENSG00000279901, ENSG00000279917,
ENSG00000279925, ENSG00000279930, ENSG00000279935, ENSG00000279977, ENSG00000279988, ENSG00000279992, ENSG00000280003, ENSG00000280032, ENSG00000280035, ENSG00000280040, ENSG00000280053, ENSG00000280097, ENSG00000280104, ENSG00000280122, ENSG00000280129, ENSG00000280132, ENSG00000280139, ENSG00000280154, ENSG00000280161, ENSG00000280163, ENSG00000280178, ENSG00000280186, ENSG00000280187, ENSG00000280211, ENSG00000280212,
ENSG00000280217, ENSG00000280220, ENSG00000280222, ENSG00000280232, ENSG00000280233, ENSG00000280239, ENSG00000280265, ENSG00000280270, ENSG00000280277, ENSG00000280287, ENSG00000280303, ENSG00000280310, ENSG00000280311, ENSG00000280331, ENSG00000280354, ENSG00000280357, ENSG00000280363, ENSG00000280367, ENSG00000280394, ENSG00000280401, ENSG00000280417, ENSG00000280422, ENSG00000280423, ENSG00000280426, ENSG00000280440,
ENSG00000280444, ENSG00000280453, ENSG00000280530, ENSG00000280571, ENSG00000280671, ENSG00000280675, ENSG00000280717, ENSG00000280734, ENSG00000280893, ENSG00000280916, ENSG00000280987, ENSG00000281039, ENSG00000281126, ENSG00000281162, ENSG00000281311, ENSG00000281348, ENSG00000281566, ENSG00000281641, ENSG00000281676, ENSG00000281741, ENSG00000281808, ENSG00000281880, ENSG00000281937, ENSG00000282097, ENSG00000282111,
ENSG00000282278, ENSG00000282413, ENSG00000282527, ENSG00000282682, ENSG00000282718, ENSG00000282827, ENSG00000282836, ENSG00000282840, ENSG00000282870, ENSG00000282897, ENSG00000282907, ENSG00000282996, ENSG00000283000, ENSG00000283084, ENSG00000283143, ENSG00000283151, ENSG00000283156, ENSG00000283201, ENSG00000283208, ENSG00000283224, ENSG00000283233, ENSG00000283234, ENSG00000283245, ENSG00000283251, ENSG00000283299,
ENSG00000283321, ENSG00000283331, ENSG00000283332, ENSG00000283352, ENSG00000283355, ENSG00000283356, ENSG00000283390, ENSG00000283411, ENSG00000283430, ENSG00000283436, ENSG00000283511, ENSG00000283515, ENSG00000283529, ENSG00000283549, ENSG00000283563, ENSG00000283580, ENSG00000283619, ENSG00000283635, ENSG00000283663, ENTPD1-AS1, ENTPD2, ENTPD3, ENTPD3-AS1, ENTPD4, ENTPD5,
ENTPD6, ENTPD7, ENTPD8, ENTR1, ENTREP1, ENTREP2, ENTREP3, ENY2, EOGT, EOLA1, EOLA1-DT, EOLA2, EOLA2-DT, EP300, EP300-AS1, EP400, EP400P1, EPAS1, EPB41, EPB41L1, EPB41L2, EPB41L3, EPB41L4A, EPB41L4A-AS3, EPB41L4A-DT,
EPB41L4B, EPB41L5, EPC1, EPC1-AS1, EPCAM, EPCIP-AS1, EPDR1, EPGN, EPHA1, EPHA1-AS1, EPHA2, EPHA3, EPHA4, EPHA5, EPHA5-AS1, EPHA6, EPHA8, EPHB1, EPHB2, EPHB3, EPHB4, EPHB6, EPHX1, EPHX2, EPIC1,
EPIST, EPM2A, EPM2A-DT, EPM2AIP1, EPN1, EPN2, EPN3, EPOR, EPPK1, EPRS1, EPS15, EPS15-AS1, EPS15L1, EPS8, EPS8L1, EPS8L2, EPSTI1, ERAL1, ERAP2, ERBB2, ERBB3, ERBIN, ERC1, ERC2, ERCC1,
ERCC2, ERCC3, ERCC4, ERCC5, ERCC6, ERCC6L2, ERCC6L2-AS1, ERCC8, EREG, ERF, ERFE, ERG, ERG28, ERGIC1, ERH, ERI1, ERI2, ERI3-IT1, ERICH1, ERICH6-AS1, ERLIN1, ERLIN2, ERLN, ERLNC1, ERMAP,
ERMARD, ERMN, ERMP1, ERN1, ERN2, ERO1A, ERO1B, ERP29, ERP44, ERRFI1, ERV3-1, ERVK3-1, ERVW-1, ESCO1, ESCO2, ESD, ESF1, ESPL1, ESPN, ESPNL, ESR1, ESR2, ESRG, ESRP1, ESRP2,
ESRRA, ESS2, ESX1, ESYT1, ESYT2, ESYT3, ETF1, ETFA, ETFB, ETFBKMT, ETFDH, ETFRF1, ETHE1, ETNK1, ETNK1-DT, ETNK2, ETNPPL, ETS1, ETS1-AS1, ETS2, ETV1, ETV2, ETV3, ETV4, ETV5,
ETV6, ETV7, EVA1A-AS, EVA1B, EVA1C, EVA1CP5, EVC, EVI5, EVI5L, EVL, EVPL, EVPLL, EVX1, EVX1-AS, EVX2, EWSAT1, EWSR1, EXD1, EXD2, EXD3, EXO1, EXO5, EXOC2, EXOC3, EXOC3L2,
EXOC3L4, EXOC4, EXOC5, EXOC6, EXOC6B, EXOC7, EXOC8, EXOG, EXOSC1, EXOSC10, EXOSC3, EXOSC4, EXOSC5, EXOSC6, EXOSC7, EXOSC8, EXOSC9, EXPH5, EXT1, EXT2, EXTL1, EXTL2, EXTL3, EXTL3-AS1, EYA1,
EYA2, EYA3, EYA4, EZH1, EZH2, EZR, F11R, F12, F2R, F2RL1, F3, F7, F8, FA2H, FAABTP, FAAH, FAAH2, FAAP100, FAAP20, FAAP24, FABP3, FABP5, FABP5P3, FADD, FADS1,
FADS2, FADS3, FAF1, FAF2, FAH, FAHD1, FAHD2A, FAHD2B, FAIM, FAIM2, FALEC, FAM107A, FAM107B, FAM110A, FAM110C, FAM110D, FAM111B, FAM114A1, FAM117A, FAM117B, FAM120A, FAM120AOS, FAM120B, FAM120C, FAM124A,
FAM131A, FAM131B, FAM131B-AS2, FAM133A, FAM133B, FAM13A, FAM13B, FAM13C, FAM149A, FAM149B1, FAM151B, FAM151B-DT, FAM157D, FAM161A, FAM161B, FAM162A, FAM162B, FAM163B, FAM167A, FAM168A, FAM168B, FAM169A, FAM169BP, FAM171A1, FAM171A2,
FAM171B, FAM174B, FAM174C, FAM177B, FAM178B, FAM181A, FAM181A-AS1, FAM184A, FAM184B, FAM185A, FAM187A, FAM193A, FAM193B, FAM204A, FAM20A, FAM20C, FAM216A, FAM217B, FAM218A, FAM219B, FAM21EP, FAM221A, FAM221B, FAM222A, FAM222A-AS1,
FAM222B, FAM227A, FAM227B, FAM228B, FAM229A, FAM229B, FAM234A, FAM234B, FAM237A, FAM237B, FAM241B, FAM3A, FAM3B, FAM3C, FAM3D, FAM43A, FAM43B, FAM47E, FAM47E-STBD1, FAM50A, FAM50B, FAM53A, FAM53B, FAM76A, FAM76B,
FAM78A, FAM78B, FAM81A, FAM86B2-DT, FAM86B3P, FAM86C1P, FAM86C2P, FAM86EP, FAM86FP, FAM86HP, FAM86JP, FAM89A, FAM89B, FAM8A1, FAM9B, FAN1, FANCA, FANCD2, FANCE, FANCG, FANK1, FAP, FAR1, FAR2, FAR2-AS1,
FAR2P2, FAR2P3, FARP1, FARP2, FARS2, FARSA, FARSB, FAS, FASN, FASTK, FASTKD1, FASTKD2, FASTKD3, FASTKD5, FAT1, FAU, FAUP4, FAXC, FAXDC2, FBF1, FBH1, FBL, FBLIM1, FBLL1, FBLN1,
FBLN2, FBLN5, FBLN7, FBN1, FBN1-DT, FBN2, FBN3, FBRS, FBRSL1, FBXL12, FBXL13, FBXL14, FBXL15, FBXL16, FBXL17, FBXL18, FBXL19, FBXL19-AS1, FBXL2, FBXL20, FBXL4, FBXL5, FBXL6, FBXL7, FBXL8,
FBXL9P, FBXO10, FBXO11, FBXO15, FBXO16, FBXO17, FBXO21, FBXO22, FBXO24, FBXO25, FBXO27, FBXO28, FBXO3, FBXO30, FBXO31, FBXO32, FBXO33, FBXO34, FBXO34-AS1, FBXO36, FBXO38, FBXO4, FBXO41, FBXO42, FBXO43,
FBXO44, FBXO45, FBXO46, FBXO48, FBXO5, FBXO7, FBXO8, FBXO9, FBXW11, FBXW2, FBXW4, FBXW4P1, FBXW5, FBXW7, FBXW8, FBXW9, FCF1, FCGR2A, FCGR3A, FCGRT, FCHO1, FCHO2, FCHSD1, FCHSD2, FCN2,
FCRL3-AS1, FCRL4, FCSK, FDFT1, FDPS, FDX2, FDXACB1, FDXR, FECH, FEM1A, FEM1B, FEM1C, FEN1, FENDRR, FER, FER1L4, FER1L5, FERMT1, FERMT2, FERMT3, FES, FEZF1, FEZF1-AS1, FFAR2, FFAR4,
FGD1, FGD3, FGD4, FGD5-AS1, FGD6, FGF11, FGF12, FGF12-AS2, FGF13, FGF13-AS1, FGF14-AS2, FGF14-IT1, FGF18, FGF19, FGF20, FGF22, FGF23, FGF3, FGF5, FGF8, FGF9, FGFR1, FGFR1OP2, FGFR2, FGFR3,
FGFR4, FGFRL1, FGGY, FGR, FH, FHAD1, FHDC1, FHIP1A, FHIP1A-DT, FHIP1B, FHIP2A, FHIT, FHL1, FHL1P1, FHL2, FHL3, FHOD1, FHOD3, FIBCD1, FIBP, FICD, FIG4, FIGN, FIGNL1, FIGNL2-DT,
FILIP1L, FIP1L1, FIRRE, FIRRM, FIS1, FITM1, FITM2, FIZ1, FJX1, FKBP10, FKBP1A, FKBP1B, FKBP2, FKBP4, FKBP5, FKBP7, FKBP8, FKBPL, FKRP, FLACC1, FLAD1, FLI1, FLII, FLJ13224, FLJ16779,
FLJ30679, FLJ33534, FLJ38576, FLNA, FLNC, FLOT1, FLOT2, FLRT1, FLRT2, FLRT2-AS1, FLRT3, FLT1, FLT3, FLT4, FLVCR1, FLVCR1-DT, FLVCR2, FLYWCH1, FLYWCH2, FMC1, FMC1-LUC7L2, FMN1, FMNL1, FMNL1-AS1, FMNL2,
FMNL3, FMO1, FMO4, FMO5, FN1, FN3K, FNBP1, FNBP4, FNDC1, FNDC1-AS1, FNDC11, FNDC3A, FNDC3B, FNDC4, FNDC5, FNIP1, FNIP2, FNTA, FNTB, FO704657.1, FOCAD, FOCAD-AS1, FOLH1, FOLR1, FOS,
FOSB, FOSL1, FOSL2, FOXA1, FOXA2, FOXA3, FOXC1, FOXC2, FOXD1, FOXD3-AS1, FOXF2, FOXG1, FOXI2, FOXJ1, FOXJ3, FOXK1, FOXK2, FOXL1, FOXM1, FOXN2, FOXN3, FOXN4, FOXO1, FOXO3, FOXO4,
FOXP1, FOXP2, FOXP4, FOXP4-AS1, FOXQ1, FOXRED1, FOXRED2, FOXS1, FPGS, FPR1, FRA10AC1, FRAS1, FRAT1, FRAT2, FREM1, FREM2, FREY1, FRG1, FRG1-DT, FRG1BP, FRG1CP, FRG1HP, FRMD3, FRMD3-AS1, FRMD4A,
FRMD4B, FRMD5, FRMD6, FRMD6-AS1, FRMD7, FRMD8, FRMPD1, FRMPD2, FRRS1, FRS2, FRS3, FRY, FRYL, FRZB, FSAF1, FSCN1, FSCN2, FSD1, FSD1L, FSD2, FSIP1, FST, FSTL1, FSTL3, FSTL5,
FTCD, FTCD-AS1, FTH1, FTL, FTO, FTSJ1, FUBP1, FUBP3, FUCA1, FUCA2, FUNDC1, FUOM, FURIN, FUS, FUT6, FUT8, FUZ, FXN, FXR1, FXR2, FXYD1, FXYD2, FXYD3, FXYD5, FXYD6,
FXYD6-AS1, FXYD6-FXYD2, FXYD7, FYB1, FYB2, FYCO1, FYN, FYRD1, FYTTD1, FZD1, FZD10, FZD10-AS1, FZD2, FZD3, FZD4, FZD4-DT, FZD5, FZD6, FZD7, FZD8, FZD9, FZR1, G2E3, G3BP1, G3BP2,
G6PC3, G6PD, GAA, GAB1, GAB2, GAB3, GABARAP, GABARAPL1, GABARAPL2, GABBR1, GABBR2, GABPA, GABPB1, GABPB2, GABRA5, GABRA6, GABRB2, GABRB3, GABRD, GABRE, GABRG1, GABRG3, GABRP, GABRR1, GACAT2,
GAD1, GAD2, GADD45B, GADD45G, GADD45GIP1, GADL1, GAK, GAL3ST1, GAL3ST3, GALC, GALE, GALK1, GALK2, GALM, GALNS, GALNT1, GALNT10, GALNT11, GALNT12, GALNT13, GALNT14, GALNT16, GALNT17, GALNT18, GALNT2,
GALNT3, GALNT4, GALNT6, GALNT7, GALNT7-DT, GALNT9, GALNTL5, GALNTL6, GALR1, GALT, GAMT, GAN, GANAB, GANC, GAPDH, GAPDHP53, GAPLINC, GAPVD1, GAR1, GAR1-DT, GAREM1, GAREM2, GARIN5B, GARNL3, GARRE1,
GARS1, GART, GAS1, GAS1RR, GAS2, GAS2L1, GAS2L3, GAS5, GAS6, GAS6-DT, GAS7, GASK1A, GASK1B, GASK1B-AS1, GATA2, GATA3, GATA3-AS1, GATA4, GATA5, GATA6, GATA6-AS1, GATAD1, GATAD2A, GATAD2B, GATB,
GATC, GATD1, GATD1-DT, GATM, GAU1, GBA1, GBA1LP, GBA2, GBGT1, GBP6, GBX1, GBX2, GBX2-AS1, GC, GCA, GCAT, GCC1, GCC2, GCC2-AS1, GCFC2, GCGR, GCH1, GCHFR, GCK, GCLC,
GCLM, GCN1, GCNT1, GCNT2, GCNT3, GCOM1, GCSIR, GDA, GDAP1, GDAP1L1, GDAP2, GDE1, GDF10, GDF11, GDF15, GDF5, GDF6, GDF7, GDF9, GDI1, GDI2, GDNF, GDPD3, GDPD5, GDPGP1,
GEM, GEMIN2, GEMIN4, GEMIN5, GEMIN6, GEMIN7, GEMIN8, GEN1, GET4, GFAP, GFER, GFI1, GFI1B, GFM1, GFM2, GFOD1, GFOD2, GFOD3P, GFPT1, GFPT2, GFRA1, GFRA2, GFUS, GFY, GGA1,
GGA2, GGA3, GGACT, GGCT, GGCTP1, GGCX, GGH, GGN, GGNBP2, GGPS1, GGT1, GGT7, GGTA1, GH1, GHDC, GHET1, GHITM, GHR, GHRH, GHRHR, GHRL, GID4, GID8, GIGYF1, GIGYF2,
GIHCG, GIMAP3P, GIN1, GINS1, GINS2, GINS3, GINS4, GIPC1, GIPC2, GIPR, GIT1, GIT2, GJA5, GJB1, GJB4, GJB6, GJC1, GJC2, GJD2, GJD2-DT, GJD4, GJD4-AS1, GK, GK3, GK5,
GKAP1, GLA, GLB1, GLB1L, GLB1L2, GLCCI1, GLDN, GLE1, GLG1, GLI1, GLI2, GLI3, GLI4, GLIPR1L1, GLIPR2, GLIS1, GLIS2, GLIS2-AS1, GLIS3, GLMN, GLMP, GLO1, GLOD4, GLOD5, GLP1R,
GLRA1, GLRA2, GLRB, GLRX, GLRX3, GLS, GLT8D1, GLT8D2, GLTC1, GLTP, GLTPD2, GLUD1, GLUD1P2, GLUD1P3, GLUD2, GLUL, GLULP4, GLYATL1, GLYCTK, GLYR1, GM2A, GMCL1, GMDS, GMDS-DT, GMEB1,
GMEB2, GMFB, GMIP, GMNC, GMNN, GMPPA, GMPPB, GMPR, GMPR2, GMPS, GNA12, GNA13, GNA15-DT, GNAI1, GNAI2, GNAL, GNAO1, GNAO1-DT, GNAQ, GNAS, GNAS-AS1, GNAZ, GNB1, GNB1-DT, GNB1L,
GNB2, GNB3, GNB4, GNB5, GNG11, GNG12, GNG12-AS1, GNG2, GNG4, GNG5, GNG8, GNL1, GNL2, GNL3, GNL3L, GNLY, GNPAT, GNPDA1, GNPDA2, GNPNAT1, GNPTAB, GNPTG, GNRHR2, GNS, GOLGA2,
GOLGA3, GOLGA4, GOLGA4-AS1, GOLGA5, GOLGA7, GOLGA7B, GOLGA7B-DT, GOLGA8A, GOLGA8B, GOLGB1, GOLIM4, GOLM1, GOLM2, GOLPH3, GOLPH3L, GOLT1A, GON4L, GON7, GOPC, GORAB, GORAB-AS1, GORASP1, GORASP2, GOSR1, GOSR2,
GOT1, GOT1-DT, GOT1L1, GPA33, GPAM, GPANK1, GPAT3, GPAT4, GPATCH3, GPATCH4, GPATCH8, GPBP1, GPBP1L1, GPC1, GPC1-AS1, GPC2, GPC3, GPC4, GPC5, GPC6-AS1, GPCPD1, GPD1L, GPD2, GPER1, GPHN,
GPI, GPIHBP1, GPM6B, GPN1, GPN2, GPN3, GPNMB, GPR107, GPR108, GPR12, GPR132, GPR137, GPR137B, GPR137C, GPR139, GPR143, GPR146, GPR148, GPR155, GPR156, GPR157, GPR158, GPR160, GPR161, GPR162,
GPR173, GPR176, GPR176-DT, GPR180, GPR19, GPR199P, GPR20, GPR27, GPR3, GPR35, GPR37, GPR37L1, GPR39, GPR4, GPR62, GPR63, GPR68, GPR78, GPR87, GPRASP2, GPRASP3, GPRC5A, GPRC5B, GPRC5C, GPRIN1,
GPRIN2, GPS2, GPS2P2, GPSM1, GPSM2, GPSM3, GPT, GPT2, GPX1, GPX3, GPX4, GRAMD1A, GRAMD1B, GRAMD1C, GRAMD2A, GRAMD2B, GRAMD4, GRAP2, GRB10, GRB14, GRB2, GRB7, GREB1, GREB1L, GREB1L-DT,
GREM1, GRHL1, GRHL2, GRHL2-DT, GRHL3, GRHPR, GRIA1, GRIA2, GRIA4, GRID1, GRID2, GRID2IP, GRIFIN, GRIK3, GRIK4, GRIN1, GRIN2A, GRIN2B, GRIN2C, GRIN2D, GRIN3B, GRINA, GRK2, GRK3, GRK3-AS1,
GRK4, GRK5, GRK6, GRK7, GRM1, GRM2, GRM4, GRM5, GRM6, GRM7, GRM8, GRN, GRP, GRPEL1, GRPEL2, GRSF1, GRTP1, GRWD1, GS1-24F4.2, GSAP, GSDMA, GSDMB, GSDMC, GSDMD, GSDME,
GSE1, GSE1-AS1, GSEC, GSG1L, GSK3A, GSK3B, GSK3B-DT, GSKIP, GSN, GSN-AS1, GSPT1, GSR, GSTA3, GSTA4, GSTCD, GSTK1, GSTM1, GSTM2, GSTM4, GSTO1, GSTO2, GSTP1, GSTZ1, GSX1, GSX2,
GTF2A1, GTF2A1-AS1, GTF2A2, GTF2B, GTF2E1, GTF2E2, GTF2H1, GTF2H2C, GTF2H3, GTF2H4, GTF2I, GTF2IP4, GTF2IRD1, GTF2IRD1P1, GTF2IRD2B, GTF3C1, GTF3C2, GTF3C2-AS2, GTF3C3, GTF3C4, GTF3C5, GTF3C6, GTPBP1, GTPBP2, GTPBP3,
GTPBP4, GTPBP6, GTPBP8, GTSE1, GTSE1-DT, GUCA2A, GUCY1A1, GUCY1A2, GUCY1B2, GUF1, GUK1, GULP1, GUSB, GUSBP11, GUSBP2, GUSBP5, GVQW3, GXYLT1, GXYLT1P5, GYG1, GYG2, GYS1, GZF1, H1-0, H1-10,
H1-3, H1-9P, H2AC10P, H2AC11, H2AC12, H2AC13, H2AC17, H2AC21, H2AC8, H2AJ, H2AX, H2AZ1, H2AZ2, H2AZ2-DT, H2BC10, H2BC11, H2BC12, H2BC17, H2BC21, H2BC26, H2BC4, H2BC5, H2BC6, H2BC7, H2BC8,
H2BC9, H3-3A, H3-3B, H3C1, H3C12, H3C6, H3C8, H3P41, H4C11, H4C12, H4C13, H4C16, H4C2, H4C3, H4C4, H4C5, H4C6, H4C8, H6PD, HAAO, HABP4, HACD1, HACD2, HACD3, HACE1,
HACL1, HACL2, HADH, HADHA, HADHB, HAGH, HAGHL, HAGLR, HAND1, HAND2, HAND2-AS1, HAP1, HAPLN1, HAPLN2, HAPSTR1, HAPSTR2, HAR1B, HAS1, HAS2, HAS2-AS1, HAS3, HASPIN, HAT1, HAUS2, HAUS4,
HAUS5-DT, HAUS6, HAUS7, HAUS8, HAVCR1, HAX1, HBE1, HBEGF, HBM, HBP1, HBQ1, HBS1L, HBZ, HCAR1, HCCS-DT, HCFC1, HCFC1-AS1, HCFC1R1, HCFC2, HCG18, HCG20, HCG27, HCG9, HCK, HCN2,
HCN3, HCP5, HCRTR1, HDAC1, HDAC10, HDAC11, HDAC11-AS1, HDAC2, HDAC3, HDAC4, HDAC4-AS1, HDAC5, HDAC6, HDAC7, HDAC8, HDAC9, HDC, HDDC3, HDGF, HDGFL2, HDGFL3, HDHD3, HDHD5, HDHD5-AS1, HDIP1,
HDLBP, HEATR3, HEATR5A, HEATR5A-DT, HEATR6, HEBP1, HEBP2, HECA, HECTD1, HECTD2, HECTD3, HECTD4, HECW1, HECW2, HEG1, HELB, HELLS, HELQ, HELZ, HELZ2, HEMK1, HEMK2, HENMT1, HEPH, HERC1,
HERC2P2, HERC3, HERC4, HERC5, HERC6, HERPUD1, HERPUD2, HERPUD2-AS1, HES1, HES2, HES4, HES5, HES6, HES7, HESX1, HEXA, HEXA-AS1, HEXB, HEXD, HEXIM1, HEXIM2, HEXIM2-AS2, HEY1, HEY2, HEY2-AS1,
HEYL, HFM1, HGD, HGF, HGFAC, HGH1, HGS, HGSNAT, HHAT, HHATL, HHATL-AS1, HHEX, HHIP, HHIP-AS1, HHIPL1, HHLA1, HIBADH, HIBCH, HIC1, HID1, HIF1A, HIF1A-AS3, HIF1AN, HIF3A, HIGD1A,
HIGD2A, HIGD2B, HIKESHI, HILPDA, HILPDA-AS1, HINFP, HINT1, HINT2, HINT3, HIP1, HIP1R, HIPK1, HIPK1-AS1, HIPK2, HIPK3, HIRA, HIRIP3, HIST1H3C, HIVEP1, HIVEP2, HIVEP3, HK1, HK2, HK2-DT, HK3,
HLA-A, HLA-B, HLA-DMA, HLA-DPA1, HLA-DPB1, HLA-DRB6, HLA-E, HLA-F, HLCS, HLCS-AS1, HLF, HLTF, HLTF-AS1, HLX, HLX-AS1, HM13, HM13-AS1, HM13-IT1, HMBOX1, HMBS, HMCES, HMCN1, HMCN2, HMG20A, HMG20B,
HMGA1, HMGA2, HMGB1, HMGB1P50, HMGB2, HMGB3, HMGB3P22, HMGCL, HMGCLL1, HMGCR, HMGN1, HMGN1P33, HMGN1P6, HMGN2, HMGN4, HMGN5, HMGXB3, HMGXB4, HMOX1, HMOX2, HMX1, HMX3, HNF1A, HNF1A-AS1, HNF1B,
HNF4A, HNF4G, HNRNPA0, HNRNPA1, HNRNPA2B1, HNRNPA3, HNRNPA3P11, HNRNPAB, HNRNPC, HNRNPD, HNRNPDL, HNRNPF, HNRNPH1, HNRNPH2, HNRNPH3, HNRNPK, HNRNPL, HNRNPLL, HNRNPM, HNRNPR, HNRNPU, HNRNPUL1, HNRNPUL2, HNRNPUL2-BSCL2, HOMER1,
HOMER2, HOMER3, HOMEZ, HOOK2, HOOK3, HORMAD2, HORMAD2-AS1, HOTAIR, HOTAIRM1, HOXA-AS3, HOXA10, HOXA10-HOXA9, HOXA11-AS, HOXA13, HOXA2, HOXA4, HOXA6, HOXA9, HOXB3, HOXB6, HOXB7, HOXB9, HOXC10, HOXC13, HOXC13-AS,
HOXC4, HOXC6, HOXD10, HOXD11, HOXD13, HOXD8, HOXD9, HP1BP3, HPCA, HPCAL1, HPCAL4, HPD, HPF1, HPN, HPRT1, HPS1, HPS3, HPS4, HPS5, HPS6, HPSE, HPSE2, HR, HRAS, HRG,
HRH1, HRH2, HRH3, HRK, HROB, HS1BP3, HS1BP3-IT1, HS3ST1, HS3ST2, HS3ST3A1, HS3ST4, HS3ST5, HS6ST1, HS6ST2, HSBP1, HSBP1L1, HSCB, HSD11B1-AS1, HSD11B1L, HSD11B2, HSD17B1-AS1, HSD17B10, HSD17B12, HSD17B14, HSD17B6,
HSD17B7, HSD17B8, HSD3B7, HSD52, HSDL1, HSDL2, HSF1, HSF2, HSF2BP, HSF4, HSH2D, HSP90AA1, HSP90AB1, HSP90B1, HSPA12A, HSPA13, HSPA14, HSPA1A, HSPA1B, HSPA1L, HSPA4, HSPA4L, HSPA5, HSPA5-DT, HSPA6,
HSPA8, HSPA9, HSPB2, HSPB2-C11orf52, HSPB6, HSPB7, HSPB8, HSPB9, HSPBAP1, HSPD1, HSPD1P12, HSPE1, HSPE1-MOB4, HSPG2, HSPH1, HTATSF1, HTD2, HTR1A, HTR1B, HTR1D, HTR1E, HTR2C, HTR3A, HTR3B, HTR5A,
HTR6, HTR7, HTR7P1, HTRA1, HTRA2, HTRA3, HTRA4, HTT, HTT-AS, HUS1, HUWE1, HVCN1, HYAL2, HYAL3, HYCC1, HYCC2, HYI, HYI-AS1, HYKK, HYLS1, HYMAI, HYOU1, HYPK, IAH1, IARS1,
IBA57, IBA57-DT, IBTK, ICA1, ICA1L, ICAM1, ICAM2, ICAM3, ICAM5, ICE1, ICE2, ICMT, ICMT-DT, ID1, ID2, ID2-AS1, ID3, ID4, IDE, IDH1, IDH1-AS1, IDH2, IDH3A, IDH3B, IDH3G,
IDI1, IDS, IDUA, IER2, IER3IP1, IER5, IER5L, IFFO1, IFFO2, IFI16, IFI27L1, IFI27L2, IFI30, IFI35, IFI44L, IFI6, IFIH1, IFITM1, IFITM10, IFITM2, IFITM3, IFITM5, IFNAR1, IFNAR2, IFNGR1,
IFNGR2, IFNK, IFNLR1, IFRD1, IFRD2, IFT122, IFT140, IFT172, IFT20, IFT22, IFT25, IFT27, IFT38, IFT43, IFT46, IFT52, IFT54, IFT56, IFT57, IFT70A, IFT70B, IFT74, IFT80, IFT81, IFT88,
IFTAP, IGDCC3, IGDCC4, IGF1, IGF1R, IGF2, IGF2-AS, IGF2BP1, IGF2BP2, IGF2BP3, IGF2R, IGFBP3, IGFBP4, IGFBP5, IGFBP6, IGFBP7, IGFL2-AS1, IGFL4, IGFLR1, IGFN1, IGHE, IGHMBP2, IGKC, IGLL1, IGLON5,
IGLV1-51, IGLV3-19, IGLV3-22, IGLV4-69, IGLVI-63, IGSF11, IGSF22, IGSF3, IGSF8, IGSF9, IGSF9B, IHH, IHO1, IKBIP, IKBKB, IKBKB-DT, IKBKE, IKBKG, IKZF1, IKZF2, IKZF4, IKZF5, IL10RA, IL11, IL11RA,
IL12A, IL12A-AS1, IL12B, IL12RB1, IL13, IL13RA1, IL15, IL15RA, IL16, IL17B, IL17D, IL17RA, IL17RB, IL17RC, IL17RD, IL17RE, IL17REL, IL18BP, IL18R1, IL1B, IL1R1, IL1R2, IL1RAP, IL1RN, IL20,
IL20RA, IL23A, IL27, IL27RA, IL2RB, IL32, IL34, IL3RA, IL40, IL4I1, IL4R, IL5, IL5RA, IL6, IL6R, IL6R-AS1, IL6ST, IL6ST-DT, IL7R, ILDR1, ILDR2, ILF2, ILF3, ILF3-DT, ILK,
ILRUN, ILRUN-AS1, IMMP1L, IMMP2L, IMMT, IMP3, IMP4, IMPA1, IMPA2, IMPACT, IMPDH1, IMPDH2, IMPG1, INA, INAFM1, INAFM2, INAVA, INCA1, INCENP, INF2, ING1, ING2, ING2-DT, ING4, ING5,
INHA, INHBA, INHBE, INIP, INKA1, INKA2, INKA2-AS1, INMT, INMT-MINDY4, INO80, INO80B, INO80B-WBP1, INO80E, INPP1, INPP4A, INPP4B, INPP5A, INPP5D, INPP5F, INPP5J, INPP5K, INPPL1, INS, INSC, INSIG1,
INSIG1-DT, INSIG2, INSL4, INSL6, INSM1, INSR, INSYN1, INSYN2B, INTS1, INTS11, INTS12, INTS13, INTS14, INTS15, INTS2, INTS3, INTS4, INTS5, INTS6, INTS6-AS1, INTS6L, INTS6L-AS1, INTS7, INTS9, INVS,
IP6K1, IP6K3, IPMK, IPO11, IPO13, IPO4, IPO5, IPO7, IPO8, IPO9, IPO9-AS1, IPPK, IQANK1, IQCB1, IQCC, IQCE, IQCH, IQCH-AS1, IQCK, IQCN, IQGAP1, IQGAP2, IQGAP3, IQSEC1, IQSEC2,
IQSEC3-AS3, IQUB, IRAG1, IRAG1-AS1, IRAK1BP1, IRAK2, IRAK3, IRAK4, IREB2, IRF1, IRF2, IRF2-DT, IRF2BP1, IRF2BP2, IRF2BPL, IRF3, IRF4, IRF6, IRF7, IRF8, IRF9, IRGM, IRGQ, IRS1, IRS4,
IRX1, IRX2, IRX3, IRX4, IRX4-DT, IRX5, IRX6, ISCA1, ISCA2, ISCU, ISG15, ISG20, ISG20L2, ISL1, ISL1-DT, ISL2, ISLR2, ISM1, ISM2, ISOC1, ISOC2, IST1, ISY1, ISY1-RAB43, ISYNA1,
ITCH, ITFG1, ITFG2, ITFG2-AS1, ITGA1, ITGA11, ITGA2, ITGA2B, ITGA3, ITGA5, ITGA6, ITGA7, ITGA8, ITGA9-AS1, ITGAE, ITGAL, ITGAV, ITGAX, ITGB1, ITGB1-DT, ITGB1BP1, ITGB1BP2, ITGB2, ITGB2-AS1, ITGB3,
ITGB3BP, ITGB4, ITGB5, ITGB6, ITGB8, ITGB8-AS1, ITIH3, ITIH4, ITIH5, ITIH6, ITK, ITM2C, ITPK1, ITPK1-AS1, ITPKA, ITPKB, ITPKC, ITPR1, ITPR1-DT, ITPR2, ITPR3, ITPRID1, ITPRID2, ITPRIP, ITPRIPL2,
ITSN1, ITSN2, IVD, IVL, IVNS1ABP, IWS1, IZUMO1, IZUMO4, JADE1, JAG1, JAG2, JAK1, JAK2, JAK3, JAKMIP1, JAKMIP1-DT, JAKMIP2, JAML, JARID2, JARID2-AS1, JAZF1, JCAD, JDP2, JHY, JKAMP,
JMJD1C, JMJD4, JMJD6, JMJD7, JMJD7-PLA2G4B, JMJD8, JMY, JOSD1, JOSD2, JPH1, JPH2, JPH4, JPT1, JPT2, JPX, JRK, JRKL, JSRP1, JTB, JTB-DT, JUN, JUND, JUP, KANK1, KANK2,
KANK4, KANSL1, KANSL1-AS1, KANSL1L, KANSL2, KANSL3, KANTR, KARS1, KAT14, KAT2A, KAT2B, KAT5, KAT6A, KAT6B, KAT7, KAT7P1, KATNA1, KATNAL1, KATNAL2, KATNB1, KATNBL1, KATNIP, KAZALD1, KAZALD1-DT, KAZN,
KBTBD11, KBTBD11-AS1, KBTBD2, KBTBD4, KBTBD6, KBTBD6-DT, KBTBD7, KBTBD8, KC877392.1, KCMF1, KCNA1, KCNA2, KCNA4, KCNA5, KCNA6-AS1, KCNAB1, KCNAB2, KCNAB3, KCNB1, KCNB2, KCNC1, KCNC2, KCNC3, KCNC4, KCNC4-DT,
KCND1, KCND2, KCNE3, KCNE5, KCNG1, KCNG3, KCNH1, KCNH2, KCNH3, KCNH6, KCNH8, KCNIP1, KCNIP1-AS1, KCNIP2, KCNIP2-AS1, KCNIP3, KCNIP4, KCNJ10, KCNJ12, KCNJ13, KCNJ2, KCNJ2-AS1, KCNJ3, KCNJ4, KCNJ5,
KCNJ5-AS1, KCNJ6, KCNK1, KCNK10, KCNK12, KCNK13, KCNK2, KCNK3, KCNK4, KCNK4-CATSPERZ, KCNK5, KCNK6, KCNMB4, KCNN2, KCNN4, KCNQ1, KCNQ1OT1, KCNQ2, KCNQ3, KCNQ4, KCNQ5, KCNS1, KCNS2, KCNS3, KCNT1,
KCNT2, KCNV1, KCP, KCTD1, KCTD10, KCTD11, KCTD12, KCTD13, KCTD14, KCTD15, KCTD16, KCTD17, KCTD18, KCTD19, KCTD2, KCTD21, KCTD21-AS1, KCTD3, KCTD5, KCTD6, KCTD7, KCTD8, KCTD9, KDELR1, KDELR2,
KDF1, KDM1A, KDM1B, KDM2A, KDM2B, KDM3A, KDM3B, KDM4A, KDM4B, KDM4C, KDM4D, KDM5A, KDM5B, KDM5C, KDM6A, KDM6B, KDM7A, KDM7A-DT, KDM8, KDR, KDSR, KDSR-DT, KEAP1, KEL, KGD4,
KHDC1, KHDC1-AS1, KHDC4, KHDRBS1, KHDRBS2, KHK, KHNYN, KIAA0040, KIAA0232, KIAA0319, KIAA0319L, KIAA0513, KIAA0586, KIAA0753, KIAA0825, KIAA0930, KIAA1143, KIAA1191, KIAA1191P2, KIAA1217, KIAA1328, KIAA1549, KIAA1614, KIAA1671, KIAA1671-AS1,
KIAA1755, KIAA1958, KIDINS220, KIF11, KIF12, KIF13A, KIF13B, KIF14, KIF15, KIF16B, KIF17, KIF18A, KIF18B, KIF19, KIF1A, KIF1B, KIF1C, KIF20A, KIF20B, KIF21A, KIF21B, KIF22, KIF23, KIF23-AS1, KIF26A,
KIF26B, KIF26B-AS1, KIF2A, KIF2C, KIF3A, KIF3B, KIF3C, KIF4A, KIF6, KIF9, KIFAP3, KIFBP, KIFC1, KIFC2, KIFC3, KIN, KIRREL1, KIRREL3, KIRREL3-AS3, KISS1R, KIT, KITLG, KIZ, KLC1, KLC2,
KLC3, KLC4, KLF10, KLF11, KLF13, KLF14, KLF15, KLF16, KLF2, KLF2-DT, KLF2P2, KLF3, KLF4, KLF5, KLF6, KLF7, KLHDC1, KLHDC10, KLHDC2, KLHDC3, KLHDC8B, KLHDC9, KLHL10, KLHL11, KLHL12,
KLHL13, KLHL14, KLHL17, KLHL18, KLHL2, KLHL20, KLHL21, KLHL22, KLHL24, KLHL25, KLHL26, KLHL27, KLHL28, KLHL29, KLHL3, KLHL30, KLHL32, KLHL35, KLHL36, KLHL38, KLHL4, KLHL40, KLHL42, KLHL5, KLHL6-AS1,
KLHL7, KLHL8, KLK1, KLK11, KLK13, KLK4, KLK5, KLK6, KLK8, KLLN, KLRC1, KLRG1, KLRG2, KLRK1, KMO, KMT2A, KMT2B, KMT2C, KMT2D, KMT2E, KMT5A, KMT5AP2, KMT5B, KMT5C, KNDC1,
KNL1, KNSTRN, KNTC1, KPNA1, KPNA2, KPNA3, KPNA4, KPNA5, KPNB1, KPNB1-DT, KPTN, KRABD2, KRABD3, KRAS, KREMEN1, KREMEN2, KRI1, KRIT1, KRR1, KRT15, KRT16, KRT17, KRT18, KRT18P55, KRT19,
KRT19P2, KRT20, KRT23, KRT27, KRT40, KRT5, KRT7, KRT7-AS, KRT79, KRT8, KRT80, KRT86, KRT87P, KRT8P12, KRT8P31, KRT9, KRTAP10-9, KRTAP3-1, KRTAP5-AS1, KRTCAP2, KRTCAP3, KRTDAP, KSR1, KSR2, KTN1,
KTN1-AS1, KXD1, KY, KYAT1, KYAT3, L1CAM, L1TD1, L29074.1, L2HGDH, L3HYPDH, L3MBTL1, L3MBTL2, L3MBTL4, LACC1, LACTB, LACTB2, LACTB2-AS1, LAD1, LAG3, LAGE3, LAIR1, LAMA1, LAMA2, LAMA3, LAMA5,
LAMB1, LAMB2, LAMB3, LAMC1, LAMC2, LAMC3, LAMP1, LAMTOR1, LAMTOR2, LAMTOR5, LAMTOR5-AS1, LANCL1, LANCL2, LAP3, LAPTM4A, LAPTM4B, LAPTM5, LARGE1, LARGE1-AS1, LARGE2, LARP1, LARP1B, LARP4, LARP6, LARP7,
LARS1, LARS2, LASP1, LAT2, LATS1, LATS2, LAYN, LBH, LBHD1, LBR, LBX1, LBX1-AS1, LBX2, LBX2-AS1, LCA5, LCA5L, LCAT, LCDR, LCEP1, LCIIAR, LCK, LCMT1-AS2, LCMT2, LCN10, LCN2,
LCN6, LCN8, LCN9, LCNL1, LCOR, LCORL, LCP1, LCTL, LDAF1, LDAH, LDB1, LDB2, LDB3, LDC1P, LDHA, LDHB, LDHC, LDHD, LDLR, LDLRAD4, LDLRAP1, LEF1, LEF1-AS1, LEFTY1, LEKR1,
LEMD1, LEMD2, LEMD3, LENG1, LENG8, LENG8-AS1, LENG9, LEO1, LEPR, LEPROT, LEPROTL1, LETM1, LETM1P1, LETM2, LETMD1, LFNG, LGALS1, LGALS3, LGALS3BP, LGALS4, LGALS8, LGALSL, LGI1, LGI2, LGI3,
LGI4, LGMN, LGR4, LGR5, LGR6, LHB, LHFPL2, LHFPL3, LHFPL4, LHFPL6, LHPP, LHX1, LHX1-DT, LHX2, LHX3, LHX5, LHX6, LIAS, LIAT1, LIF-AS1, LIFR, LIFR-AS1, LIG1, LIG3, LIG4,
LILRA4, LILRB3, LIMA1, LIMCH1, LIMD1, LIMD2, LIME1, LIMK1, LIMK2, LIMS1, LIMS2, LIN28A, LIN28B, LIN28B-AS1, LIN37, LIN52, LIN54, LIN7B, LIN9, LINC-PINT, LINC00028, LINC00112, LINC00163, LINC00165, LINC00189,
LINC00216, LINC00229, LINC00237, LINC00240, LINC00269, LINC00311, LINC00327, LINC00336, LINC00347, LINC00348, LINC00365, LINC00391, LINC00454, LINC00466, LINC00467, LINC00471, LINC00473, LINC00479, LINC00484, LINC00485, LINC00536, LINC00538, LINC00552, LINC00554, LINC00570,
LINC00592, LINC00602, LINC00605, LINC00606, LINC00612, LINC00620, LINC00629, LINC00642, LINC00652, LINC00661, LINC00662, LINC00665, LINC00667, LINC00668, LINC00670, LINC00680, LINC00682, LINC00685, LINC00703, LINC00705, LINC00706, LINC00838, LINC00846, LINC00847, LINC00853,
LINC00857, LINC00863, LINC00877, LINC00879, LINC00885, LINC00886, LINC00892, LINC00896, LINC00898, LINC00908, LINC00910, LINC00917, LINC00926, LINC00933, LINC00934, LINC00937, LINC00940, LINC00941, LINC00951, LINC00954, LINC00957, LINC00967, LINC00972, LINC00974, LINC00989,
LINC01003, LINC01010, LINC01016, LINC01018, LINC01038, LINC01082, LINC01089, LINC01093, LINC01095, LINC01097, LINC01101, LINC01104, LINC01116, LINC01121, LINC01124, LINC01126, LINC01132, LINC01152, LINC01159, LINC01179, LINC01206, LINC01224, LINC01229, LINC01234, LINC01235

Factor: TFAP2A (transcription factor AP-2 alpha)
